Organism: Canis lupus familiaris
Source: Gene Ontology annotations
Aspect: biological process
Evidence codes: IEA electronic annotation

Genes annotated directly (1):
- DCK (deoxycytidine kinase): involved in, IEA

Further genes annotated to more specific terms (43):
DUT LOC483943 NME7 DCTPP1 DPYS NME9 UCKL1 UCK2 A0A8I3RXP1 SLC4A7 NME2 SHMT1 LOC102155863 A0A8I3PX73 NT5C CTPS1 NME5 NME1 ENTPD5 CAD LOC102151128 CMPK1 A0A8I3NNM6 A0A8I3PG32 DTYMK
A0A8I3NY31 UMPS TK1 NT5M NME6 CDADC1 DHODH ENTPD7 CDA ENTPD4 LOC102156116 NME4 ENTPD6 CTPS2 UCK1 RRM1 CMPK2 TYMS

GO term: pyrimidine nucleotide metabolic process
The chemical reactions and pathways involving a pyrimidine nucleotide, a compound consisting of nucleoside (a pyrimidine base linked to a deoxyribose or ribose sugar) esterified with a phosphate group at either the 3' or 5'-hydroxyl group of the sugar.
Identifier: GO:0006220
Synonyms: pyrimidine nucleotide metabolism
Parent terms: is a nucleotide metabolic process; is a pyrimidine-containing compound metabolic process
Child terms with annotated genes: pyrimidine nucleotide biosynthetic process (33); pyrimidine nucleotide catabolic process (11); pyrimidine ribonucleotide metabolic process (31); pyrimidine deoxyribonucleotide metabolic process (14)
